Organism: Macaca mulatta
Source: Gene Ontology annotations
Aspect: biological process
Evidence codes: IBA biological aspect of ancestor; IEA electronic annotation

Genes annotated directly (2):
- LGSN (lengsin, lens protein with glutamine synthetase domain): involved in, IEA
- GLUL (glutamate-ammonia ligase): involved in, IEA; IBA

Shown not to apply (1):
- LGSN : involved in, IBA

GO term: L-glutamine biosynthetic process
The chemical reactions and pathways resulting in the formation of L-glutamine.
Identifier: GO:1901704
Synonyms: L-glutamine anabolism; L-glutamine biosynthesis; L-glutamine formation; L-glutamine synthesis
Parent terms: is a L-glutamine metabolic process; is a glutamate family amino acid biosynthetic process
